GO term: regulation of endothelial tube morphogenesis
Species: Macaca mulatta
Database: Gene Ontology annotations
Description: Any process that modulates the frequency, rate or extent of endothelial tube morphogenesis.
Identifier: GO:1901509
Parent terms: is a regulation of morphogenesis of an epithelium
Regulates: regulates endothelial tube morphogenesis
Child terms with annotated genes: positive regulation of endothelial tube morphogenesis (1)
Aspect: biological process
Evidence codes: IEA electronic annotation

Genes annotated directly: involved in, IEA (4):
FOXP1, FGF1, ADAMTS12, CXCL10

Further genes annotated to more specific terms (1):
- ITGAD (integrin subunit alpha D)
